Relations of Homo sapiens PDE1C in curated interaction databases, through Pathway Commons

PDE1C interacts with CELF1 (BioGRID) [PMID 35831314]; EGFR (BioGRID) [PMID 28065597]; GSPT2 (IntAct/BioGRID) [PMID 28514442, 33961781]; KIF14 (BioGRID) [PMID 31586073]; LATS1 (BioGRID) [PMID 35941108]; PDE1A (IntAct/BioGRID) [PMID 28514442, 33961781]; PDE1B (IntAct/BioGRID) [PMID 28514442, 33961781]; TRIM67 (BioGRID) [PMID 36215168]; WWP1 (BioGRID) [PMID 35264565].